Organism: Rattus norvegicus
Source: Gene Ontology annotations
Aspect: cellular component
Evidence codes: IDA direct assay

Genes annotated directly (1):
- Cd34 (CD34 molecule): part of, IDA PMID:18319274

GO term: glomerular endothelium fenestra
A large plasma membrane-lined circular pore that perforates the flattened glomerular endothelium and, unlike those of other fenestrated capillaries, is not spanned by diaphragms; the density and size of glomerular fenestrae account, at least in part, for the high permeability of the glomerular capillary wall to water and small solutes.
Identifier: GO:0036053
Synonyms: GEnC fenestration; glomerular endothelial cell fenestration
Parent terms: is a pore complex
